# PAS complex

Organism: Homo sapiens
Source: Enrichr library Jensen COMPARTMENTS
Set type: proteins located in a subcellular compartment
Resource: http://compartments.jensenlab.org/

Genes (49):
ASS1, ATG14, ATIC, BECN1, CA4, CARTPT, CASZ1, CD1D, CFI, CR1, CSF1R, DOK3, GABBR1, GABBR2, GC, GDF15, HSPD1, HSPE1, IL2RG, KCNJ4, KCNQ2, KLF2, MEA1, MEOX2, NPSR1,
NUAK1, PABPC1, PABPN1, PAOX, PCF11, PCLAF, PDCD1LG2, PI3, PIK3C3, PIKFYVE, PLAU, PROS1, PTS, RALGDS, RFXANK, SMN1, SMOC1, SMOX, SRPX2, TARS1, TCP1, VAC14, VMP1, ZFYVE1
